Organism: Mus musculus
Source: Rat Genome Database disease ontology annotations
Evidence codes: IAGP association of genotype and phenotype; ISO sequence orthology

Genes annotated directly (2):
- Fgfr3 (fibroblast growth factor receptor 3): ISO from ClinVar PMID:10053006
- Fgfr2 (fibroblast growth factor receptor 2): IAGP from MouseDO; ISO from OMIM; ISO from ClinVar PMID:10067911; 5 more

Further genes annotated to more specific terms (28):
- Polr1d (polymerase (RNA) I polypeptide D)
- Pax1 (paired box 1)
- Lmbr1 (limb region 1)
- Tgm1 (transglutaminase 1, K polypeptide)
- Ep300 (E1A binding protein p300)
- Med25 (mediator complex subunit 25)
- Zic3 (zinc finger protein of the cerebellum 3)
- Tsr2 (TSR2 20S rRNA accumulation)
- Dhodh (dihydroorotate dehydrogenase)
- Rps28 (ribosomal protein S28)
- Gja1 (gap junction protein, alpha 1)
- Shh (sonic hedgehog signaling molecule)
- Chaf1a (chromatin assembly factor 1, subunit A)
- Polr1b (polymerase (RNA) I polypeptide B)
- Specc1l (sperm antigen with calponin homology and coiled-coil domains 1-like)
- Sf3b4 (splicing factor 3b, subunit 4)
- Zswim6 (zinc finger SWIM-type containing 6)
- Tcof1 (treacle ribosome biogenesis factor 1)
- Ednra (endothelin receptor type A)
- Foxi3 (forkhead box I3)
- Frk (fyn-related kinase)
- Polr1a (polymerase (RNA) I polypeptide A)
- Polr1c (polymerase (RNA) I polypeptide C)
- Myh3 (myosin, heavy polypeptide 3, skeletal muscle, embryonic)
- Sf3b2 (splicing factor 3b, subunit 2)
- Ryr1 (ryanodine receptor 1, skeletal muscle)
- Zyg11b (zyg-ll family member B, cell cycle regulator)
- Eftud2 (elongation factor Tu GTP binding domain containing 2)

Disease: Crouzon syndrome
A craniosynostosis that involves premature fusion of certain skull bones. This early fusion prevents the skull from growing normally and affects the shape of the head and face. The disease is associated with mutations in the FGFR2 gene.
Identifier: DOID:2339
Synonyms: CFD1; craniofacial dysarthroses; Craniofacial Dysarthrosis; craniofacial dysostoses; Craniofacial Dysostosis; Craniofacial Dysostosis Syndrome
Parent terms: is a craniosynostosis
Child terms with annotated genes: autosomal recessive craniometaphyseal dysplasia (1); Crouzon syndrome-acanthosis nigricans syndrome (1); Freeman-Sheldon syndrome (1); oblique facial clefting 1 (1); Basel-Vanagaite-Smirin-Yosef syndrome (1); Mandibulofacial Dysostosis (24)
